candidiasis
Rattus norvegicus, Rat Genome Database disease ontology annotations

An opportunistic mycosis that involves fungal infection of the mouth, throat, skin, scalp, vagina, fingers, nails, bronchi, lungs, heart and brain by Candida species, of which Candida albicans is the most common. Systemic Candida infections are usually confined to severely immunocompromised persons.

Identifier: DOID:1508
Synonyms: candidiases; disseminated candidiasis; moniliases; moniliasis
Parent terms: is a opportunistic mycosis
Child terms with annotated genes: oral candidiasis (8); chronic mucocutaneous candidiasis (13); vulvovaginal candidiasis (3); Invasive Candidiasis (4); Systemic Candidiasis (2)
Evidence codes: ISO sequence orthology

Genes annotated directly (9):
- Aire (autoimmune regulator): ISO from CTD PMID:12050215
- Chit1 (chitinase 1): ISO PMID:27056270 | susceptibility, ISO PMID:27056270
- Chrm2 (cholinergic receptor, muscarinic 2): ISO PMID:19958780
- Il33 (interleukin 33): treatment, ISO PMID:22661085
- Ltf (lactotransferrin): ISO PMID:17922408
- Mapk8 (mitogen-activated protein kinase 8): ameliorates, ISO PMID:28112734
- Ncr1 (natural cytotoxicity triggering receptor 1): disease progression, ISO PMID:27736647
- Ripk3 (receptor-interacting serine-threonine kinase 3): exacerbates, ISO PMID:30944411
- Stat3 (signal transducer and activator of transcription 3): ISO from ClinVar

Further genes annotated to more specific terms (26):
- Card9 (caspase recruitment domain family, member 9)
- Cd1d1 (CD1d1 molecule)
- Cdc45 (cell division cycle 45)
- Cebpb (CCAAT/enhancer binding protein beta)
- Clec7a (C-type lectin domain containing 7A)
- Dock8 (dedicator of cytokinesis 8)
- Ephb2 (Eph receptor B2)
- Glb1 (galactosidase, beta 1)
- Ido1 (indoleamine 2,3-dioxygenase 1)
- Il17f (interleukin 17F)
- Il17ra (interleukin 17 receptor A)
- Il17rc (interleukin 17 receptor C)
- Il21r (interleukin 21 receptor)
- Il23a (interleukin 23 subunit alpha)
- Itgam (integrin subunit alpha M)
- Jak3 (Janus kinase 3)
- Lcn2 (lipocalin 2)
- Mbl2 (mannose binding lectin 2)
- Mpo (myeloperoxidase)
- Ptx3 (pentraxin 3)
- Rela (RELA proto-oncogene, NF-kB subunit)
- Stat1 (signal transducer and activator of transcription 1)
- Tnf (tumor necrosis factor)
- Tnr (tenascin R)
- Traf3ip2 (Traf3 interacting protein 2)
- Zc3h12a (zinc finger CCCH type containing 12A)
